Organism: Rattus norvegicus
Source: miEAA, GO Annotations indirect mature

microRNAs (7):
- rno-miR-298-5p
- rno-miR-497-5p
- rno-miR-29c-3p
- rno-miR-29b-3p
- rno-miR-29a-3p
- rno-miR-25-3p
- rno-miR-24-3p

microRNA set: actomyosin (GO:0042641)
